Organism: Homo sapiens
Source: DisGeNET, all sources
Class: Pathologic Function

Score 0.3 or more (1):
COQ2

Score 0.1 to 0.3 (3):
- ELOVL7 (ELOVL fatty acid elongase 7)
- FBXO47 (F-box protein 47)
- LINC02210-CRHR1 (LINC02210-CRHR1 readthrough)

Score below 0.1, mostly text-mined (15):
SNCA, LRRK2, CRYAB, ICAM1, CXCL8, MAPT, NEFL, PRKN, ATXN2, ATXN8OS, UBB, YWHAB, SQSTM1, APTX, PPP1R1B

Disease: Multiple System Atrophy
UMLS: C0393571
